Organism: Homo sapiens
Source: Enrichr library GO Biological Process 2026
Set type: genes annotated to a Gene Ontology biological process
Resource: http://www.geneontology.org/

Genes (40):
BASP1, CAV1, CFLAR, CSRP3, DES, DISP1, DMD, FER1L6, FOXL2, FOXP2, FXR1, IGSF8, LARGE1, MEF2C, MSC, MSTN, MYF5, MYF6, MYH14, MYL11, MYL6, MYL6B, MYMX, MYOD1, MYOG,
MYOZ1, MYOZ2, POPDC1, POPDC2, POPDC3, RTL1, SIX1, SIX4, SKIL, STRA6, SVIL, TCF21, VRK3, WT1, ZBTB18

Gene set: Skeletal Muscle Organ Development (GO:0060538)
